ATP-dependent peptidase activity
Bos taurus, Gene Ontology annotations

Catalysis of the hydrolysis of peptide bonds, driven by ATP hydrolysis.

Identifier: GO:0004176
Parent terms: is a peptidase activity; is a ATP-dependent activity
Aspect: molecular function
Evidence codes: IBA biological aspect of ancestor; IEA electronic annotation; ISS sequence or structural similarity

Genes annotated directly (3):
- LONP1 (lon peptidase 1, mitochondrial): enables, IEA; ISS; IBA
- CLPP (caseinolytic mitochondrial matrix peptidase proteolytic subunit): enables, IEA; IBA
- CLPX (caseinolytic mitochondrial matrix peptidase chaperone subunit X): contributes to, IEA

Genes annotated directly: enables, IEA (5):
- AFG3L1 (AFG3 like matrix AAA peptidase subunit 1)
- AFG3L2 (AFG3 like matrix AAA peptidase subunit 2)
- LONP2 (lon peptidase 2, peroxisomal)
- SPG7 (SPG7 matrix AAA peptidase subunit, paraplegin)
- YME1L1 (YME1 like 1 ATPase)
